Organism: Canis lupus familiaris
Source: Gene Ontology annotations
Aspect: biological process
Evidence codes: IBA biological aspect of ancestor; IEA electronic annotation; ISS sequence or structural similarity

Genes annotated directly (3):
- PLA2G15 (phospholipase A2 group XV): involved in, ISS; IEA
- PLA2G2C (phospholipase A2 group IIC): involved in, IBA
- PLA2G2F (phospholipase A2 group IIF): involved in, IBA

Genes annotated directly: involved in, IEA (5):
- APOA4 (apolipoprotein A4)
- PLA2G3 (phospholipase A2 group III)
- PLAAT1 (phospholipase A and acyltransferase 1)
- PNPLA6 (patatin like phospholipase domain containing 6)
- PON1 (paraoxonase 1)

Genes annotated directly: involved in, IBA; IEA (5):
- ABHD3 (abhydrolase domain containing 3, phospholipase)
- PLA2G10 (phospholipase A2 group X)
- PLA2G1B (phospholipase A2 group IB)
- PLA2G2D (phospholipase A2 group IID)
- PLA2G2E (phospholipase A2 group IIE)

Further genes annotated to more specific terms (18):
APOA1, APOA2, CEPT1, CHKA, CHKB, CHPT1, ENPP2, GDPD3, LPCAT2, LPCAT3, LPCAT4, MBOAT2, MBOAT7, PCYT1A, PCYT1B, PEMT, PLA2G7, PNPLA7

GO term: phosphatidylcholine metabolic process
The chemical reactions and pathways involving phosphatidylcholines, any of a class of glycerophospholipids in which the phosphatidyl group is esterified to the hydroxyl group of choline. They are important constituents of cell membranes.
Identifier: GO:0046470
Synonyms: phosphatidylcholine metabolism
Parent terms: is a glycerophospholipid metabolic process
Child terms with annotated genes: phosphatidylcholine biosynthetic process (10); phosphatidylcholine catabolic process (5); phosphatidylcholine acyl-chain remodeling (6); phosphatidylethanolamine acyl-chain remodeling (3)
